# thrombin-activated receptor activity

Organism: Mus musculus
Source: Gene Ontology annotations
Aspect: molecular function
Evidence codes: IBA biological aspect of ancestor; IEA electronic annotation; ISO sequence orthology; ISS sequence or structural similarity

A G protein-coupled receptor activity that is activated by cleavage by thrombin, which exposes a tethered ligand corresponding to the new N-terminus, which binds to the receptor and activates it.

Genes annotated directly (4):
- F2rl1 (F2R like trypsin receptor 1): enables, IEA
- F2r (coagulation factor II thrombin receptor): enables, IEA; ISS; IBA; ISO
- F2rl2 (coagulation factor II thrombin receptor like 2): enables, IEA
- F2rl3 (F2R like thrombin or trypsin receptor 3): enables, IEA

Identifier: GO:0015057
Synonyms: thrombin receptor activity; thrombin receptor activity, G-protein coupled
Parent terms: is a proteinase-activated receptor activity
